regulation of postsynaptic cytosolic calcium levels
Homo sapiens, SynGO expert annotations, shown on human orthologs

Identifier: GO:0099566
Parent terms: under process in the postsynapse
Child terms with annotated genes: ATPase-coupled calcium ion transmembrane transporter activity involved in regulation of postsynaptic cytosolic calcium levels (1); calcium ion binding involved in regulation of postsynaptic cytosolic calcium levels (1); calcium:cation antiporter activity involved in regulation of postsynaptic cytosolic calcium ion levels (3); inositol 1,4,5-trisphosphate receptor activity involved in regulation of postsynaptic cytosolic calcium levels (1); neurotransmitter receptor activity involved in regulation of postsynaptic cytosolic calcium levels (1)

Genes annotated directly (5):
- FZD9 (frizzled class receptor 9): (Cultured neurons, Over-expression, Confocal) PMID 27402827
- GRID2IP (Grid2 interacting protein): (Intact tissue, Genetic transformation, Whole-cell patch clamp) PMID 18509461
- MYO5A (myosin VA): (Intact tissue, Cultured neurons, Genetic transformation, Over-expression, Confocal, Two-photon microscopy) PMID 21151132
- SYNPO (synaptopodin): (Cultured neurons, Genetic transformation, Antibody, Electron Microscopy, Confocal, Electrophysiology, Optical physiology) PMID 25164660
- WNT5A (Wnt family member 5A): (Cultured neurons, Over-expression, Confocal) PMID 27402827

Further genes annotated to more specific terms (7):
ATP2B2 CALB1 GRM1 ITPR1 SLC8A1 SLC8A2 SLC8A3
